Nifedipine
Homo sapiens, Enrichr library MAGMA Drugs and Diseases

Set type: genes mapped to variants associated with a trait
Resource: https://github.com/nybell/drugsets/tree/main/DATA/GENESETS

Genes (57):
- KDM4E (lysine demethylase 4E)
- CAMK2B (calcium/calmodulin dependent protein kinase II beta)
- VDR (vitamin D receptor)
- ALDH1A1 (aldehyde dehydrogenase 1 family member A1)
- CYP2D6 (cytochrome P450 family 2 subfamily D member 6 (gene/pseudogene))
- NFE2L2 (NFE2 like bZIP transcription factor 2)
- CACNB2 (calcium voltage-gated channel auxiliary subunit beta 2)
- ATXN2 (ataxin 2)
- HSD17B10 (hydroxysteroid 17-beta dehydrogenase 10)
- NFKB1 (nuclear factor kappa B subunit 1)
- ADRA1A (adrenoceptor alpha 1A)
- DRD1 (dopamine receptor D1)
- EHMT2 (euchromatic histone lysine methyltransferase 2)
- CACNA2D1 (calcium voltage-gated channel auxiliary subunit alpha2delta 1)
- NTS (neurotensin)
- CALM1 (calmodulin 1)
- CACNA1D (calcium voltage-gated channel subunit alpha1 D)
- GLRB (glycine receptor beta)
- GLRA3 (glycine receptor alpha 3)
- SOAT1 (sterol O-acyltransferase 1)
- TRPM3 (transient receptor potential cation channel subfamily M member 3)
- SLC14A2 (solute carrier family 14 member 2)
- CYP2C9 (cytochrome P450 family 2 subfamily C member 9)
- GFAP (glial fibrillary acidic protein)
- BAZ2B (bromodomain adjacent to zinc finger domain 2B)
- CACNA1C (calcium voltage-gated channel subunit alpha1 C)
- ELANE (elastase, neutrophil expressed)
- KCNA1 (potassium voltage-gated channel subfamily A member 1)
- KCNA5 (potassium voltage-gated channel subfamily A member 5)
- GLRA1 (glycine receptor alpha 1)
- CYP1A2 (cytochrome P450 family 1 subfamily A member 2)
- MPHOSPH8 (M-phase phosphoprotein 8)
- GMNN (geminin DNA replication inhibitor)
- CACNA1B (calcium voltage-gated channel subunit alpha1 B)
- GRP (gastrin releasing peptide)
- ATAD5 (ATPase family AAA domain containing 5)
- CYP3A4 (cytochrome P450 family 3 subfamily A member 4)
- RORC (RAR related orphan receptor C)
- ABCB1 (ATP binding cassette subfamily B member 1)
- CACNA1F (calcium voltage-gated channel subunit alpha1 F)
- CBX1 (chromobox 1)
- CACNA1S (calcium voltage-gated channel subunit alpha1 S)
- CYP3A5 (cytochrome P450 family 3 subfamily A member 5)
- CCND1 (cyclin D1)
- MAPK1 (mitogen-activated protein kinase 1)
- RGS4 (regulator of G protein signaling 4)
- MAPT (microtubule associated protein tau)
- CYP2C19 (cytochrome P450 family 2 subfamily C member 19)
- NR1I2 (nuclear receptor subfamily 1 group I member 2)
- HPGD (15-hydroxyprostaglandin dehydrogenase)
- HSPA4 (heat shock protein family A (Hsp70) member 4)
- APBA1 (amyloid beta precursor protein binding family A member 1)
- CACNA1H (calcium voltage-gated channel subunit alpha1 H)
- NR3C1 (nuclear receptor subfamily 3 group C member 1)
- MYO9B (myosin IXB)
- HIF1A (hypoxia inducible factor 1 subunit alpha)
- AR (androgen receptor)
